Transcription factor: ZNF780B (zinc finger protein 780B)
Species: Homo sapiens
Database: ChEA3 tissue library, urinary
Content: genes co-expressed with the factor in samples of this tissue

Co-expressed genes (300):
ZNF224, ZNF529, ZNF546, ZNF417, MON2, DOP1A, CCDC144BP, ZFP14, ZNF780A, REV3L, ZFP30, NHLRC2, CPLANE1, MGA, THADA, ZNF594, ZBTB37, ZNF207, TAS2R15P, DPY19L3, MCM9, SMG1, PIK3C3, ABCA5, ZNF736,
TOGARAM1, ZNF776, LRRC37A2, SMG1P3, ZNF37BP, ZNF605, HERC2P9, PHIP, PUS7L, ZFYVE16, RBM22P4, ALMS1, DMTF1, PIAS2, ZNF790, TAS2R64P, TAS2R13, OMG, ZNF283, TAS2R30, RICTOR, ZNF451, N4BP2L2, ZNF544, MLH3,
SMG1P1, ZNF573, BPTF, ZDHHC21, NAIP, ZNF75D, ZNF33A, ZNF221, ZNF587B, FBXL4, HACE1, PROX2, CSPG4P12, TMEM161B, RP11-1023L17.1, ZNF225, ZNF248, ZMYM2, ATG2B, ICE2, SHPRH, GPATCH2L, BIRC6, RIF1, NKTR,
ZNF559, RP11-474L11.5, STXBP4, ZNF708, ZNF234, ALG10B, NF1, ZNF814, CEP192, ZNF81, USP45, DST, SYNE2, ZNF264, LINS1, ZNF460, ZNF562, SCAF11, HELZ, CEP350, UGGT2, WDR27, ZNF181, PGAP1, NAPB,
ZNF260, MMS22L, WASH5P, RSRP1, TBCK, ZNF493, SPICE1, INTS6, ZNF621, ZNF252P, OGT, SREK1, TAS2R19, ARL17B, RP11-160A9.3, ZNF100, ZNF235, MACF1, TBC1D32, BMS1P1, ZNF226, CLDN20, TIGD1, ARID2, SLC35A3,
MBD5, NR2C1, ATG14, RP11-491H9.3, SENP6, RP11-124L9.1, GK5, ZNF37A, ZNF519, PFN1P2, ZNF772, POU5F2, LRRC37A4P, PPIP5K2, GDAP2, PTAR1, ZNF292, RP11-75A9.3, RRN3P1, ZSCAN23, RGPD6, ANGEL2, ZNF514, USP32P2, B4GALNT2,
NPIPB4, ZNF587, SFT2D2, PTCD3, USP34, ZNF268, RP11-288K12.1, RELCH, ZNF568, GPR22, PPP1R9A, ZNF8, ZNF549, EML6, KPNA5, PHF20L1, C6orf163, AC074141.3, RP11-631M21.7, PRP4K, DDX18P5, CENPC, SMCHD1, CLASP2, RAD51B,
ETNK1, RP11-124L9.2, SCAI, MDN1, NHLRC3, ZNF84, RSKR, TAS2R50, ZNF284, SRP72P2, YTHDC2, TUBE1, ZNF33B, DLEU1, TAS2R43, RP11-477E3.2, SPG11, UBE3D, ZNF611, AKAP9, ENOSF1, RUFY2, NOPCHAP1, CTD-2566J3.2, ZDHHC17,
DGKE, ZNF543, CHD6, ZNF808, MYSM1, ZNF121, RP11-673D15.9, AC002543.2, CEP295, POC1B, ALOX12P2, DICER1, ARID1B, RBM5, ZNF875, CFLAR, TRIM13, VPS8, ANKRD26, UBR2, BAZ2B, FAM106A, ZNF559-ZNF177, ATM, TAS2R63P,
ANAPC4, ZBTB40, PLEKHH1, RP11-578F21.1, LONP2, ZNF577, FSIP2, OFD1, ZNF280D, ZNF254, PIKFYVE, PGGT1B, DMAC2L, ZNF320, ODF2L, RP11-705C15.2, DDHD1, UBAP1L, FRK, KANSL1, KDM5A, VPS13B, NPHP3, RPAP2, S100PBP,
RGPD5, FZD3, PSMD10P1, IPO5P1, GEN1, ZNF570, UBN2, ZNF461, AHI1, AFG2A, TIMM23B, ZFYVE26, RANBP2, VPS13A, TAS2R20, INSYN2A, PRH2, CEP43, ZNF571, ZNF606, ZNF507, RP11-420K10.1, USP15, NBPF9, CFAP44,
BCAS3, TUT4, VPS13C, PCNX4, CHD9, ESR2, BLTP1, ZNF407, RANBP17, MARCHF6, RGPD8, ZNF321P, TAS2R14, SZT2, KRR1P1, CROCCP3, GPR151, INTU, MKLN1, GOLGA2P5, ARL17A, DNAJC10, TENT2, CTD-2554C21.2, PCM1
